Relations of Homo sapiens WAS in MSigDB transcription factor motif sets, through Pathway Commons

WAS has its expression controlled by ELF1; ELK1; ETS2; MTF1; RUNX1.